Organism: Mus musculus
Source: miEAA, GO Annotations indirect mature

microRNAs (9):
mmu-miR-541-5p, mmu-miR-23a-3p, mmu-miR-7b-5p, mmu-miR-466i-3p, mmu-miR-329-3p, mmu-miR-23b-3p, mmu-miR-362-3p, mmu-miR-574-5p, mmu-miR-297a-5p

microRNA set: regulation of adenylate cyclase-activating G protein-coupled receptor signaling pathway (GO:0106070)
